Organism: Homo sapiens
Source: ChEA3 tissue library, all tissues
Content: genes co-expressed with the factor in samples of this tissue

Co-expressed genes (300):
DNMT3A, SKIL, TERF1, DPPA4, NR6A1, LRAT, L1TD1, EIF4E, NANOG, ZFP42, METTL8, USP44, CRIPTO, HELLS, PARD6B, AASS, CRIPTO3, ZNF286A, ZNF814, PTBP2, LSM12, POLR3G, MRPL42, MARVELD2, OTUD6B,
CXADR, SINHCAF, TRIM59, RP11-240B13.2, ADAT2, FLVCR1, BAG4, RPS6KA6, NAA15, GAPDHP28, ZNF850, TMED10P2, LRRC57, PSMD11, G3BP1, RP11-38O23.4, GRPEL2P2, MMS22L, RP11-378G13.2, ZNF714, GAPDHP40, VSIG10, GAPDHP75, GAPDHP15, GAPDHP52,
TMED10P1, LRRC69, ENAH, SALL4, GAPDHP67, BCAT1, RRP15, TAS2R63P, GAPDHP36, NSMCE2, GAPDHP59, ZNF383, PAFAH1B2, GAPDHP39, GAPDHP64, ABHD12B, AC007016.3, RP11-347H15.2, PNO1, TAS2R19, PHC1, PPAT, ZIC2, DCP2, JADE1,
GAPDHP38, SRFBP1, SMAD2, USP8, ASB3, ATAD3C, TLK1, MSH2, XRCC2, POFUT3, TOR1AIP2, TMEM41B, CYB5R5, NPM1, GAPDHP62, SHISA9, CCNC, QTRT2, NEUROD2, GAPDHP61, NUP43, RBM28, GAPDHP2, ZNF93, ANKRD18CP,
ANP32E, HNRNPA1P54, LDHB, HHLA1, FANCD2, KAT7, GJC1, RPSAP48, SLC39A10, SLC35E4, AK4, WDR43, GAPDHP21, SLC16A1, ZNF519, NDUFV3, SRSF10, ZNF587B, PLEKHA3, GLB1L3, RAD54L2, GULP1, GAPDHP71, GAN, C18orf54,
CYP20A1, ZNF561, SNRPN, ZNF281, HYCC1, CENPK, RPAP2, ZNF732, FAM151B, UGP2, RO60, KIF20B, SLITRK5, DCAF13, RP11-293I14.2, TRIML2, GAPDHP73, SRSF3, NAE1, VTI1A, NANOGP8, SUMO1, ZNF891, FBXO22, EIF2S2,
APOOL, TMTC3, SPRY2, IDH1, GAPDHP69, THUMPD1, ZNF587, CNNM2, CYSLTR1, INTU, ATAD5, VASH2, ZNF26, RAB12, RASL11B, PRPF40A, XPNPEP3, PSMA3, PAICS, GTF2H2, SLC35E3, C17orf75, CNMD, PARPBP, KCNJ14,
DNAJA2, SET, TMEM33, OCLN, XRCC5, MAPK1IP1L, CEP43, DNTTIP2, ZNF483, ZNF286B, ZNF826P, ZNF8, FAM124A, KCNJ2, TET1, TBL1XR1, NUDT15, G2E3, PIGL, PSAT1, APELA, SLC67A2, RIF1, EXOSC6, PIAS2,
DFFA, TRIM71, MPV17L, RPL39L, BARD1, NUP155, PMAIP1, SRSF6, ADAMTSL3, ATXN3, MAK16, ZNF451, ORC4, ZGRF1, GRPEL2, ZNF253, HSPD1, ZNF557, HINFP, ZNF793, JMJD1C, BEND3, SENP5, GAPDHP44, LCLAT1,
TMEM161B, EEF1E1, NASP, MDM4, B3GNT7, DHX33, GMFB, SUGT1, SHOX, CBX5, CACNA1D, QSER1, TMEM170A, TMEM212, FGF13, EIF2S3, AFG2A, DR1, MGA, ZIC5, ARID2, SCLY, MDN1, NOL9, ZBTB8B,
DCAF16, C8orf76, KPNA5, GSTO2, ZNF491, GINS1, NOCT, ZNF397, NLGN4X, FRK, CCDC122, SLC7A3, DCUN1D1, ZNF738, BRCA2, RPP14, RNFT2, ZNF124, KCNJ3, ZBTB8A, TEX10, MTF2, ZNF431, ODF2L, ACTMAP,
SFXN2, AP4S1, CENPE, CTC-359D24.3, NAA25, ZBTB44, TMEM161BP1, PCDHA4, ZNF101, ZNF207, ZNF100, MCF2L2, ZNF195, BTN3A2, ZNF462, ZNF660, RP11-10O17.1, WNK3, ANKRD10, AC006509.7, DDX52, CNOT7, HELB, CHEK1, GAPDHP42

Transcription factor: ZNF121 (zinc finger protein 121)
